# abnormal ciliated epidermal cell

Organism: Xenopus tropicalis
Source: Xenbase phenotype annotations

Abnormality of ciliated epidermal cell.

Genes whose perturbation gives this phenotype (2):
- foxj1 (forkhead box J1): CRISPR PMID:26546975; morpholino injection PMID:26546975
- ccdc40 (coiled-coil domain 40 molecular ruler complex subunit): CRISPR PMID:26546975

Identifier: XPO:0100712
Synonyms: abnormality of ciliated epidermal cell
